Organism: Danio rerio
Source: Gene Ontology annotations
Aspect: biological process
Evidence codes: IBA biological aspect of ancestor

Genes annotated directly (2):
- epoa (erythropoietin a): involved in, IBA
- epob (erythropoietin b): involved in, IBA

GO term: erythropoietin-mediated signaling pathway
The series of molecular signals initiated by erythropoietin (EPO) binding to the erythropoietin receptor (EPO-R) on the surface of a target cell, and ending with the regulation of a downstream cellular process, e.g. transcription.
Identifier: GO:0038162
Synonyms: EPO-R signaling pathway; erythropoietin receptor signaling pathway
Parent terms: is a cytokine-mediated signaling pathway; part of cellular response to erythropoietin
